Transcription factor: EPAS1 (endothelial PAS domain protein 1)
Species: Homo sapiens
Database: ChEA3 tissue library, cervix
Content: genes co-expressed with the factor in samples of this tissue

Co-expressed genes (300):
BRD4, BCAR3, INF2, SF1, BCL3, PACS1, KIF21B, MUC1, FZR1, TEKTIP1, EDC3, CCDC97, TMCO4, SLCO4A1, CMIP, JADE2, C3, CIZ1, KRT80, SKI, ADCY7, PACS2, KLF5, GRAMD1B, LIF,
UCN2, ARHGAP1, TTC24, SLC6A3, ERFE, PRKCE, NKAIN4, MOCOS, CRTC1, WWC1, ARHGEF2, ELOA2, SEPTIN9, POM121, CSNK1E, EEFSEC, MAFK, METTL25B, PI4K2A, NCOR2, BHLHE40, POM121C, ARHGEF18, TNIP1, ARHGEF16,
GARS1, DDX27, WIZ, PPP6R1, RBMS2, RPL28, MFHAS1, DGKZ, TXNDC2, CCAR2, PRUNE1, UPF1, ATXN2L, TMEM86B, ECEL1P3, IL32, VAC14, AKT1, TUFT1, SEC24A, ITPRIP, ANK1, PTPRF, GATAD2A, RP11-49I11.3,
PRAG1, ANKRD33B, NLRP9, CDC42BPB, SYVN1, RP11-514P8.6, CFAP141, EIF4EBP1, GTF2IRD1, DENND1A, RNASE10, PRRC2A, ABCG1, PSKH1, NUDCD3, BRPF3, PIGT, STXBP2, NIBAN2, SMARCA4, RELA, OSMR, CUL4A, TBXT, FHL3,
RP11-295B17.6, RP11-553L6.3, LRGUK, MROH3P, PKN1, KLHL25, PRKCZ, PI4KB, METRNL, QRFP, PLEKHG7, AVPI1, MCF2L, PRKCA, TTC7A, ITPR3, MAP2K3, HMGA1, CGA, WFDC5, TARS2, DCTN1, CCDC73, RALY, PLEKHA6,
CYFIP2, BICD1P1, MINDY1, AC005682.6, GHSR, DARS2, EPHX3, BIRC7, TBL1X, RASIP1, CSRP1, FOXP4, CERS2, FHL2, TCOF1, ADAR, CELA2B, DHX37, DNMT1, SLC1A5, EFNA1, CHRM3, OLFM1, DUSP5, MAMSTR,
CFB, LTBP4, RP11-294L11.1, PAQR5, RAPSN, RP11-49I11.2, AC064836.3, AP000593.5, AAR2, ALX4, PLD3, RNF10, CCDC88C, PTPRH, RP5-882O7.1, ANXA9, LOXL2, SH2D4A, CASP9, NFIC, SHKBP1, MYO1G, BAG6, MAP2K5, CSPG5,
TGM6, SCARA5, ADARB1, AC234582.1, WARS1, GARIN1B, FNDC7, TRPC4AP, RP11-618M23.1, CDHR5, MFSD12, PRR13P4, CRB2, KIFC3, PHOX2B, IGHMBP2, TMEM190, COP1P1, PHRF1, CTD-2105E13.6, CLEC18B, PITPNM1, TMEM38A, UNC13D, KLF10,
PCID2, IRAK1, SOWAHD, AMDHD1, ZYX, PIP5K1C, KIF17, FOXC2, RCC2P8, GARIN2, RPS28P7, COLEC11, RP13-672B3.5, OSBPL10, MCL1, WWC3, KRT18P35, PLCD3, TBC1D2, FCF1P6, TNN, RUSF1, SLC23A1, DVL3, RP11-215P8.1,
SPRYD3, SHMT2, GS1-124K5.9, ITPK1, FCAMR, ITIH3, CHERP, CEP170B, RP11-739N20.3, IFNWP9, NCOA6, OR5AU1, PTPN23, PLAGL2, ZDHHC11, MICALL2, ELOA3BP, RP11-391L3.5, HTT, F8A1, DRD3, VWA3A, ALPL, SLC5A11, RP11-534P19.1,
NAT8B, YTHDF2P1, MYC, ST3GAL4, GLIS3, EVA1C, CNTN2, GNAT1, RP11-203I16.7, MT-ATP8, RPS15AP7, ATP8B5P, RPS2P1, UBAP2L, TKTL2, KRT8P28, NPM1P46, CMKLR2, CTD-2233C11.3, SLC12A7, ADGRE5, MAD1L1, CTC-311G1.2, PEX10, AC073657.1,
AC004057.1, ERGIC1, MED28P1, AIFM2, NXPE4, HM13, IFNA7, PHC2, DNAH1, CABLES2, AC008759.1, SLC7A2, COL23A1, EEF1A2, BNIPL, RP11-681L4.2, SEMA4B, AKAP12, CDC50CP, EARS2, HOXC10, RP11-75N20.2, RP11-712L6.8, FOXL1, TPRKBP1
